dimethylargininase activity
Xenopus tropicalis, Gene Ontology annotations

Catalysis of the reaction: N(G),N(G)-dimethyl-L-arginine + H2O = dimethylamine + L-citrulline.

Identifier: GO:0016403
Parent terms: is a hydrolase activity, acting on carbon-nitrogen (but not peptide) bonds, in linear amidines
Aspect: molecular function
Evidence codes: IBA biological aspect of ancestor; IEA electronic annotation

Genes annotated directly (2):
- ddah1 (dimethylarginine dimethylaminohydrolase 1): enables, IEA; IBA
- ddah2 (DDAH family member 2, ADMA-independent): enables, IEA
